Organism: Mus musculus
Source: Mouse Genome Informatics, Mammalian Phenotype annotations of single-gene genotypes

Genes whose perturbation gives this phenotype (1):
- S1pr2 (sphingosine-1-phosphate receptor 2): S1pr2<tm1Ytak>/S1pr2<tm1Ytak> PMID:20068174

Phenotype: increased lung endothelial cell migration
increased or faster movement of endothelial cells or their precursors to the appropriate location in the pulmonary vasculature
Identifier: MP:0011133
Synonyms: increased lung microvascular endothelial cell migration; increased pulmonary endothelial cell migration
Parent terms: is a abnormal lung endothelial cell migration; is a increased cell migration
